# ZNF670 (zinc finger protein 670)

Organism: Homo sapiens
Source: ChEA3, Enrichr query co-occurrence library
Content: the 300 genes that most often appear with the factor in gene lists submitted for enrichment analysis

Co-occurring genes (297):
EGR1, ZNF124, AURKB, RGS2, NCOA3, ASPM, KIF14, CDC7, VSIG2, NUF2, ZNF695, BHLHE40, POLR1B, CDK1, CENPF, UBE2T, ATF3, HOOK2, LCOR, ZNF669, DEPDC1B, RAD51AP1, DLGAP5, LRIG1, ARHGAP42,
TOP2A, CXCL8, CXCL10, RFC3, KIF15, HELLS, HNRNPU, CENPE, RRM2, SACK1D, CHEK2, PRC1, PTGS2, AURKA, CCNA2, POLR1G, BLM, EXO1, FOS, OIP5, CCNE2, NFE2L3, HMMR, DTL, LMNB1,
KIF11, ZNF100, PDPK1, MAD2L1, E2F8, CCNB1, PMAIP1, NEK2, DUSP5, ARHGAP11A, TTK, CIP2A, DEPDC1, MELK, ARRDC3, SERPINB8, GNPDA1, NDC80, ZNF678, CDCA8, CDC25A, CKS2, MCM10, DNA2, WDHD1,
FEM1C, HHAT, HJURP, PTBP2, DIAPH3, LIN9, CDCA7, KIF2C, FZD9, DDIAS, CENPK, SLC25A21, SGO2, GINS1, PARPBP, ID3, SMIM29, JUN, MRPL36, ATAD2, SLC7A11, FANCI, ADM, FBXO5, AHCTF1,
DBF4, EZH2, TMPO, POLE2, POLR2D, ZNF267, ID1, CCN1, ZNF519, CHD6, KIF18A, CDC20, DDIT4, PGF, CCNJ, GADD45B, HOOK1, KNTC1, ANLN, KIF23, PRIM1, GMNN, TAF1A, FANCA, NCAPG,
SOCS2, SOX4, PCLAF, PLK4, CLSPN, MKI67, FGFR1, SCML2, BIRC5, RFC4, ZNF92, ARL5B, DUSP6, CDC6, IER3, ZNF85, SMC2, PKN1, CKAP2, POPDC1, HBEGF, HSPA4L, ZNF260, CENPU, ERCC6L,
ZNF711, SPDL1, CPAP, CDCA2, MCM6, NR4A2, NFKBIA, CDCA5, ZGRF1, CDKN1A, CCN2, TFB2M, BCAT1, PLK1, POLK, MIS18A, ZNF253, ZNF93, SLC19A2, CDCA3, PCDHB16, ZWINT, KIF20B, MYBL2, TPX2,
GPAT3, MCM7, SKP2, DSCC1, ZNF195, BUB1, SASS6, STIL, CENPA, BIRC3, FIGNL1, B3GNT2, PBK, CEP55, ZNF567, LBR, TXNIP, CISD2, ORC6, PITRM1, MTFR2, CENPW, ZNF681, CENPL, NUSAP1,
CCNB2, KIF4A, TNFAIP3, TRIP13, ZNF184, SPC25, TIPIN, CITED2, GATD3, SKA1, ZNF738, CKAP2L, MCM8, PIK3R3, CREB5, GADD45A, CCDC138, ID2, VRK1, CENPQ, IFIT3, NIBAN1, MASTL, ZFP36, DLEC1,
ESPL1, ZNF107, COLEC11, MND1, MYB, PLK2, ZNF566, ZNF91, TUFT1, PXDN, INSIG1, BRCA2, TMEM97, ENC1, CELSR1, MCM4, NREP, PIGU, ECT2, MTF2, DHX8, RTKN2, CDC45, ZNF367, FAM111B,
GINS2, CDT1, BARD1, GBP3, SACS, AKT3, ACSL3, PFKFB3, UBE2C, DDIT3, FANCL, ATAD5, SNAPC1, EDN1, MAFF, DUSP12, SGO1, MAP3K8, RNF138, KIF20A, PSAT1, LRIF1, ATP1B1, LRP8, PRMT3,
CEMIP2, FOSL1, NCAPH, RAD54L, KBTBD8, CENPN, PTTG1, ZNF675, NR3C1, ZNF595, GDF15, PRIM2, DDR2, SATB2, DUSP10, FNBP1L, IFI44, RAD54B, ERRFI1, CDKN3, STK38L, CHEK1
